vesicle fusion with Golgi apparatus
Arabidopsis thaliana, Gene Ontology annotations

The joining of the lipid bilayer membrane around a vesicle to the lipid bilayer membrane around the Golgi.

Identifier: GO:0048280
Parent terms: is a vesicle fusion; is a Golgi organization; part of Golgi vesicle transport
Aspect: biological process
Evidence codes: IBA biological aspect of ancestor; IEA electronic annotation

Genes annotated directly (1):
- GC6 (golgin Putative 6): involved in, IEA

Genes annotated directly: involved in, IBA (4):
- AT2G36300 (Integral membrane Yip1 family protein)
- AT3G52760 (Integral membrane Yip1 family protein)
- AT5G52270 (SNARE-like superfamily protein)
- SEC22 (Synaptobrevin family protein)
